ZNF45 (zinc finger protein 45)
Homo sapiens, ChEA3 tissue library, innate immunity

Content: genes co-expressed with the factor in samples of this tissue

Co-expressed genes (300):
ZNF845 AC254944.1 NLRP5 ZNF550 GAPDHS PCNPP1 RP5-961K14.1 RP11-585F1.8 RP11-351O1.4 CTD-3105H18.4 C4orf50 ZNF736P9Y RP11-368P15.1 S100G MTATP6P23 MTCO1P23 RP11-349G13.1 RP11-746M1.8 MTCO2P23 SLC25A6P3 SNRPEP7 CTB-88F18.4 RP11-252I14.2 DUTP2 CDC20
RP11-5G18.2 RP11-134E15.1 DYNLL1P7 SPTLC1P5 RP5-1049G16.4 TRGVB AC114755.7 GAPDHP45 HMGB3P6 RP11-361F15.5 RP11-507K13.6 RP11-278L15.7 AC009120.3 PSMA2P3 RPL7P46 HNRNPA1P70 RP11-413E1.2 OSTCP6 MC5R CCNB2P1 RP1-34B20.4 ZW10 RP11-113K21.1 L34079.2 AC138645.1
KIF24 BCAS2P1 AC013267.1 RP11-120J4.1 RP11-509M23.1 UNC5CL RP11-343C2.9 RP1-209B5.2 RP11-707G14.8 ZNF723 RP11-799D4.1 RP1-181J22.1 CTD-3107M8.2 HNRNPA1P71 AC243687.1 KLHL8 HMGN2P32 SNRPGP18 DEPDC1B PIBF1 IRX4 ACTBP12 CIDEC RP13-383K5.4 RPSAP57
KIF20A RP3-401D24.1 RP11-139K1.2 CTC-281F24.2 HMGB2P1 PTTG3P ALG10 NDUFA9P1 RP11-490D19.8 ST13P11 RP11-46A10.8 CTD-2518G19.1 AMY1B CHCHD2P11 AMY1A HNRNPA1P61 UBE2CP2 KB-226F1.4 RP1-28C20.1 RP1-232L24.4 RP11-79P5.3 ZNF890P AC002069.5 SCGB1A1 RPL23AP63
RP11-3L10.3 DPPA2 PRIM2 ZNF823 AC093106.4 ARL4AP2 AC025750.5 RPL7P33 MTIF2 TROAP MOCS3 PGAM1P10 RP11-26H16.1 RNF26 ZNF175 MEAK7 CCNB2 CTD-2331H12.8 SCMH1 ATP8B5P RP11-1396O13.2 COX7B2 CTD-3105H18.14 CH507-9B2.5 AC104843.3
IFITM9P CENPE PSMD1 RP11-430C7.2 TPO PRDM6 FRG1GP KANSL2 HMGB1P1 TMF1 GOT1 DCP1B DHX8 ACP6 RP11-40H20.5 ZNF354A ANAPC1P1 TTLL2 ZNF625 ZNF3 RP11-420H19.3 NUDT4B NUDT4P2 COPB1 AKR1E2
CILK1 ATAD2B FANCM MCCC1 CBY3 GPS2P1 RPS24P6 TPK1 WDR45BP1 SLC30A6 RP11-467I20.3 HNRNPA1P2 CX3CR1 ADAM20 ZNF224 PTTG1 QTRT2 SSR1 RP4-641G12.4 TASL PPIAP32 ETAA1 RP11-475E11.2 SSX1 RP11-514P8.7
CRB3 GCC1 SPRTN RPL29P25 ARSF PPHLN1 KRT17P7 ORC5 AC010412.1 AC022405.1 ZNF732 RPL7P24 FRG1DP RP11-522B15.6 AKR7L GAPDHP20 GAPDHP23 KRT17P5 RP11-347C18.1 GSTCD SLC7A5P2 ATP6V1E1P1 PARPBP FAM24B TIGD2
AC129778.2 DDX12P ZNF227 ZBTB33 HNRNPA1P37 WAPL CCDC77 RP6-159A1.2 HNRNPA3P9 SLC4A1APP1 POT1 ASF1A ATP11B ENPP7P1 ICE1 TPM3 ZNF146 AC243945.1 C11orf71 DNAJC14 PHB1P21 ZHX1 NUDCD1 RP11-462L8.2 SETX
RP4-612B15.2 HMGB2 XRCC5 RP1-273G13.1 DUS4L H3C4 RP11-156P1.2 RP11-717K11.2 ITCH AC068044.1 LZTFL1 SACM1L TRIP12 GOLPH3L USP37 ATE1 RP11-119H12.1 TRIP13 SIRPD DCK SRBD1 SPDYE20P TLR7 USP25 YME1L1
CDCA8 YY1AP1 SPATA32 KIAA1586 RP11-506B6.7 IRAK4 FYTTD1 PPP1R1C RBL1 RBBP4P1 KIF4A SPTLC1 AC090804.1 SP3 CRNKL1 RNF34 HDGFP1 ATP5MFP6 LRRC40 C4orf33 ZNF564 TGDS SKP2 ZNF761 XRN2
TIPIN RP11-599J14.2 NSF C21orf91 KIFC1 NEK2 TACC1 ABBA01000934.1 FCF1P2 RDM1 BUB1 COPA CTD-2290C23.1 ELF1 POLK BUB1B RP5-1147A1.1 CASP8AP2 SCLT1 RPL23AP64 ZUP1 ZNF613 ARHGEF6 EIF4A1P2 LSG1
